Organism: Drosophila melanogaster
Source: ChIP-Atlas target genes
Method: ChIP-seq peaks within 5 kb of the transcription start site, averaged over public experiments; at most 1,000 genes are listed

Genes ranked by mean peak score (1000):
kl-5, ORY, HnRNP-K, CG7747, CCY, Atg9, Muc26B, CG31639, CG11050, sgg, zyd, CG5347, CG5334, Ag5r2, atos, CG9003, AGO2, rn, Rpn9, Hmgcr, alpha-Man-Ia, MFS9, CG11360, CG7465, CG11350,
CG34028, CG32249, CG32248, CG32241, CG11349, MFS10, CG32638, CG15717, Sgs8, Sgs7, Sgs3, CG7512, CG33500, CG33272, Abd-B, CG43798, CG15635, BG642163, mRpL24, hoe2, betaggt-I, Sgs1, synr, Sfp70A4, RpS26,
CG4496, trp, SteXh:CG42398, Jon99Ciii, Jon99Cii, Jon99Ci, CG15522, Pdp1, Atf3, CG45154, conv, Tm2, Sps1, CG8547, ph-p, D2hgdh, PH4alphaSG2, Lrch, LPCAT, Jon99Fii, Jon99Fi, Dif, Cp7Fc, Cp38, Cp36,
CLIP-190, CG9837, CG9663, CG5043, CG42395, CG33928, CG33223, CG3277, Muc96D, CycT, CG5757, CG5098, sdk, chrb, SLO2, Prx6c, HmgZ, HmgD, Gug, CG6983, CG33474, CG31145, CG11825, mtt, Nedd4,
Edc3, CG6927, CG32772, mtd, CG31538, ergic53, aqz, Tlk, CG8369, jigr1, Sym, Madm, CG14448, px, TRAM, CG3706, CG32815, pum, tank, stwl, pHCl-1, mam, grn, ftz-f1, foxo,
Ir25a, CG9932, CG3919, CG12194, CG5157, CG5151, CG32152, Uvrag, Drep4, CG31729, CG16824, RpS2, Muc30E, Dad, mts, Rack1, CG7115, nod, Rtnl1, Fsn, Dp, CG4646, CG4630, Cipc, CG17059,
pkm, scyl, ben, Ste12DOR, Mob2, CG7394, CG46412, CG33267, CG4004, Art4, Hey, Dic3, ACC, SoxN, vig2, trv, spir, pnt, cnc, bb8, Unr, TTLL5, Moe, Mocs2B, Mocs2A,
Clbn, Camta, CG33758, CG33757, CG31510, Antp, Alh, mlt, KCNQ, CG8112, LamC, CG34460, CG34459, lin-52, aay, Tat, Shc, RpS17, Reg-5, Orc4, MTF-1, ETH, CG44666, CG43711, CG43710,
CG43709, CG4362, Orp8, CG15772, CG15771, CG12849, rols, oc, bun, bbc, Lsd-2, Glo1, Fer2LCH, Fer1HCH, Cib2, CG5953, CG5418, CG44085, CG43123, CG40472, CG18371, CG13252, CG11113, CG11112, stum,
blw, PIG-M, NC2alpha, CG43736, CG42381, CG42380, CG42379, CG42365, CG42364, CG42260, CG15676, par-1, mei-W68, Sur, RpL7, Ripalpha, CG34159, pds5, otk2, amon, Yif1, Sfp26Ad, Nf-YA, Mppe, Gpdh1,
CG9044, CG6425, CG3529, Srg3, Bet3, tup, mura, lace, Pss, hdm, heca, hry, emc, disco, beat-IIa, bbg, alphaTub84D, alpha-Est6, alpha-Est5, Ykt6, Rtnl2, RnpS1, Mpcp2, Nubp2, CG43867,
lncRNA:CR43337, CG43246, CG12708, CASK, l(2)k01209, cnk, chif, Nos, nanos, CaBP1, CG9380, CG6700, CG4455, Hyls1, CG30428, CG17140, CG17139, Psc, CG11362, odd, mip40, gro, fl(2)d, crb, Uck, Tab2,
Syx6, RpL13, Rbpn-5, Hr3, Fkbp12, E(spl)m8-HLH, Dref, CG9084, CG7737, CG6329, CG5850, CG5715, CG46321, CG34396, CG34290, CG13339, AANATL6, AANATL4, Sesn, Clc, CG6951, CG46429, CG17233, Alg3, eIF3f1,
crc, Mondo, Nadk1a, Nadk1b, Snx17, Mer, Cdc42, Acadvl, CG5731, CG5727, ath, CG14229, CG14227, nAChRbeta2, moody, Ste:CG33247, Ste:CG33246, Ste:CG33245, Ste:CG33244, Ste:CG33239, Ste:CG33237, Pp1alpha-96A, Nmdmc, Mst85C, Kdm2,
CG4313, DZIP1, tzn, tsh, pyx, mRpL55, exex, cdi, Yp2, Spc105R, Hn, Galphao, Clk, CG6974, CG6154, CG6040, CG46302, CG43880, CG42540, CG40439, CG3698, CG34435, CG34434, CG33229, CG32371,
CG30457, CG12895, CG10953, Ald1, ATPsynD, tna, mib1, mbt, Tgt, CG5126, CG5001, CG30089, CG15547, CG15546, CG12071, z, tko, l(2)gd1, brm, boi, TrpRS-m, Reps, Muc68E, MED19, PolD1,
CG7430, CG5577, CG5567, CG43896, CG42397, CG17028, CG17027, CG14125, Arl1, srp, pAbp, mask, cic, Spase22-23, Maf1, Ehbp1, EMRE, Dark, Paip1, CG6118, Acp95EF, mad2, kri, S6k, Ugt49C1,
CG7650, CG13449, ASPP, vvl, not, bora, SNF4Agamma, MYPT-75D, CG4174, CG13380, yki, x16, scrt, fend, fau, eyg, dac, caup, cad, arx, abd-A, ab, VhaSFD, VhaPPA1-2, VhaPPA1-1,
Tsp42Ea, Tsen34, Tsen2, Trl, Trf4, TfIIFbeta, Tet, TTLL1A, Svil, RpS5b, RpL26, Rap2l, Prosbeta4, Pp2B-14D, Oat, Nepl8, Itpr, Hrb27C, Gpat4, Gmap, Gapdh1, PolZ1, CycH, Mgat4a, CG8157,
CG8155, eIF2A, CG7407, CG6843, CG6340, CG6231, CG5273, CG5254, CG5070, CG45078, CG45076, CG42507, CG3902, CG3817, CG34138, CG32564, CG32563, CG32448, CG30159, CG3009, CG17996, CG13362, CG13361, CG12995, CG12825,
CG12824, CG12347, Dpp10, Arf6, smid, Stam, SMSr, tara, scrib, rg, plum, nrv1, GATAe, Cbl, CG7137, CG46385, CG32767, CG32532, CG32354, CG15465, prc, olf186-M, Orai, grau, eIF1A,
Vps39, Su(z)2, Sox14, RIC-3, PPP1R15, CG9346, CG34206, CG33798, Sou, CG30323, CG18599, CG13868, CG11200, sau, papi, Prosbeta7, PAN3, Msp300, Gmd, PolH, CG8892, CG8891, CG3792, CG34126, CG15387,
CG14562, CG11999, CG1161, jvl, eff, eIF3j, dare, ctrip, ZnT77C, ND-39, Fbl6, CG32425, CG30033, CG18336, CG18335, CG18281, CG1418, CG13220, CG12134, CG12133, fws, corto, Tango11, Rap1, LBR,
GCS2beta, CNMa, CG7963, CG5131, Lamtor3, CG4741, CG4707, CG43645, CG43221, CG43220, CG42361, CG42360, CG30398, CG12024, Adck1, vig, spi, spartin, smash, slx1, rdx, pr, pcs, neb, msb1l,
mei-9, l(2)k09022, fok, disco-r, ckn, ap, alphaTub85E, Scm, SK, RpS7, Rchy1, Rca1, Ptx1, Ptpmeg2, PCNA2, Or65c, Nopp140, NaPi-T, MED31, Lar, HemK1, Hakai, Fuca, FoxP, Dh44,
Cyp6d5, CecA2, CecA1, CG9922, CG9775, CG9616, CG8777, Nadk2, Ctu1, CG7148, CG43291, CG32170, CG3061, CG15579, CG15021, aln, CG11714, CG10730, CG10366, Pmvk, CG10209, Boot, Anp, Acbp5, spin,
ps, omd, msn, l(3)neo38, l(1)G0289, dos, RpL8, RAF2, CheB38c, CG9331, CG44836, CG32679, CG30095, CG17841, CG14367, Agpat3, wdp, sqd, rin, mtSSB, l(1)G0320, fand, Vml, Vha44, Tsp33B,
Tpc2, RpS28b, RpL41, NaCP60E, I-2, CG6191, CG6126, CG45088, CG43897, CG32700, CG31287, Grp170, CG15317, CG14937, und, Uba1, Taf11, Myo31DF, Hex-A, Gdap2, CG7384, CG6094, CG4017, CG17633, oys,
Usp5, ND-13B, Cpr47Ee, Cpr47Ed, CG6724, CG6454, CG5746, CG34220, CG33493, CG17127, CG11811, BtbVII, ovo, mei-P26, bif, Gnpnat, Duba, Cf2, CIA30, CG7601, CG42832, CG4020, CG31752, CG3008, CG10600,
Act5C, Xrp1, RpS20, Ppa, Mpc1, CG42613, CG17272, CG17271, CG17270, CG14442, CG14441, CG14440, yata, wtrw, vls, twz, trc, spn-F, sba, rpk, qless, mthl4, mRpL32, mRpL13, lov,
lab, kto, imd, f, dah, coro, cold, bwa, btd, Wdr24, Top1, Tim17a1, RhoGAP19D, RanBPM, Ptth, Prx6b, Pph13, Pcp, PRAS40, PICK1, L, Oatp74D, Ndc1, MME1, Lk,
Karybeta3, Ipk2, IntS11, IFT43, GstE9, GstE8, GstE7, GstD9, GstD3, GstD2, GstD10, GstD1, Gart, Eip63E, EDTP, E(Pc), Dp1, Dlip2, Corp, CG9447, CG8915, CG8675, CG6333, CG6153, CG5104,
drn, CG43901, CG43675, CG42854, CG42390, CG40228, CG34039, CG32264, CG32221, CG31908, CG31141, CG30458, CG18467, CG17816, CG1750, CG17287, CG15461, CG12896, CG10602, CCT4, CAH6, CAH16, C15, ArgRS-m, ATPsyngamma,
AGO3, yps, yip2, siz, nord, msk, how, glo, cer, Srp54, Polr3E, SdhA, Lsp2, Kyat, Ir68b, Etl1, COX5A, Dyro, CG5885, CG4598, CG34241, CG1907, CG15657, CG15403, CG11883,
CG11560, CG11257, CG10584, CG10581, Arp3, mirr, eIF5B, armi, Raf, CG46463, CG2865, slbo, noc, mre11, Ppt2, Mcad, DEF8, CG5645, Argk2, CG33695, Atg12, Argk1, Ank2, ubl, trio,
koi, Trc8, Snx27, SdhB, ND-B22, Cul5, CG9550, CG9547, CG9302, CG9205, CG6565, CG31855, CG31637, CG15773, CG15237, Bicra, Bdp1, snRNP-U1-70K, Sumo, rgr, mia, eIF4H1, eIF2alpha, Snoo, Lnpk,
IntS6, Ih, Hibch, Rtel1, CG34015, CG2519, CG12290, Atg4b, yellow-f2, yellow-f, opa, kat-60L1, jagn, Synd, SpdS, Smg5, Rab26, Pc, MED24, Hr39, Gnf1, Fer2, ERR, Chd64, Cdep,
Calr, CG9427, CG8319, CG7518, CG7488, CG5916, Mic26-27, CG44194, CG31626, CG31223, CG2082, CG17327, Atg18a, Ance-2, Ance, Adss, vnd, upd1, sens-2, park, okr, na, mus304, mRpS26, l(3)psg2,
kni, klar, glob1, enc, elav, dsx, dsh, chn, bowl, aop, Ugt316A1, TfIIEalpha, Syt7, Sugb, Smg6, SmD3, Slmap, Sfxn2, Sema1b, SLIRP2, Rsf1, Polr3D, Rdh, Rad23, REPTOR-BP,
Pten, Ppcs, Pa1, P32, Oda, Nufip, NK7.1, Mob3, Mkk4, MESK4, MED11, Ino80, GluRIA, Eip75B, Dhod, Dh31-R, Cyp313b1, CheA84a, CG7341, CG7300, CG7294, CG6885, CG6023, CG5835

Factor: exd (extradenticle)
